Organism: Homo sapiens
Source: TFLink, small-scale evidence

Targets (3):
- E2F1 (E2F transcription factor 1): chromatin immunoprecipitation assay, inferred by curator [GTRD, IntAct_via_DoRothEA, ReMap, TRRUST]; PMID 29126285, 18202719, 16179649, 24234451, 27924024, 29087512
- E2F8 (E2F transcription factor 8): chromatin immunoprecipitation assay, inferred by curator [GTRD, IntAct_via_DoRothEA]; PMID 16179649, 27924024, 24234451
- SP1 (Sp1 transcription factor): chromatin immunoprecipitation assay, inferred by curator [HTRI, ReMap, TFactS_via_DoRothea]; PMID 22761861, 22900683, 29126285, 21248772

Transcription factor: E2F7 (E2F transcription factor 7)
